TRAF3-dependent IRF activation pathway
Homo sapiens, miEAA, miRPathDB Reactome mature

microRNAs (5):
- hsa-miR-146a-5p
- hsa-miR-193a-5p
- hsa-miR-200b-3p
- hsa-miR-200c-3p
- hsa-miR-429
